Organism: Canis lupus familiaris
Source: Gene Ontology annotations
Aspect: molecular function
Evidence codes: IEA electronic annotation

Genes annotated directly (2):
- CBR4 (carbonyl reductase 4): enables, IEA
- FASN (fatty acid synthase): enables, IEA

GO term: 3-oxoacyl-[acyl-carrier-protein] reductase (NADPH) activity
Catalysis of the reaction: (3R)-3-hydroxyacyl-[acyl-carrier protein] + NADP+ = 3-oxoacyl-[acyl-carrier protein] + NADPH + H+.
Identifier: GO:0004316
Synonyms: 3-oxoacyl-[acyl-carrier protein] reductase activity; 3-oxoacyl-ACP reductase activity
Parent terms: is a oxidoreductase activity, acting on the CH-OH group of donors, NAD or NADP as acceptor
